Corpus_cardiacum
Homo sapiens, Enrichr library Jensen TISSUES

Set type: genes or proteins expressed in a tissue or cell type
Resource: http://tissues.jensenlab.org/

Genes (16):
ASB3 CCK CCL13 CLCA4 ENPP4 GAST LGALS4 NPFF NPS PPY PROCR SPATS2L TIMELESS TMEM38A URB1 URB2
